# fluoride transmembrane transporter activity

Organism: Saccharomyces cerevisiae S288C
Source: Gene Ontology annotations
Aspect: molecular function
Evidence codes: IBA biological aspect of ancestor; IEA electronic annotation; IGI genetic interaction

Enables the transfer of fluoride from one side of a membrane to the other.

Genes annotated directly (2):
- FEX1 (fluoride transporter): enables, IGI with FEX2 PMID:24173035; IBA; IEA
- FEX2 (fluoride transporter): enables, IGI with FEX1 PMID:24173035; IBA; IEA

Identifier: GO:1903425
Parent terms: is a monoatomic anion transmembrane transporter activity
